SMPD4 (Homo sapiens): relations recorded in MSigDB transcription factor motif sets

SMPD4 has its expression controlled by CREB1; NRF1.